structural constituent of muscle
Caenorhabditis elegans, Gene Ontology annotations

The action of a molecule that contributes to the structural integrity of a muscle fiber.

Identifier: GO:0008307
Parent terms: is a structural molecule activity
Aspect: molecular function
Evidence codes: IBA biological aspect of ancestor; IDA direct assay; IEA electronic annotation; ISS sequence or structural similarity

Genes annotated directly (9):
- unc-82 (Protein kinase domain-containing protein): enables, IDA PMID:19901071
- myo-1 (Myosin-1): enables, IDA PMID:2422655
- myo-5 (MYOsin heavy chain structural genes): enables, IEA
- igdb-1 (Ig-like and fibronectin type-III domain-containing protein 1): enables, IBA
- dyc-1 (Dystrophin-like protein 1): enables, IDA PMID:18094057
- igdb-2 (Ig-like and fibronectin type-III domain-containing protein 2): enables, IBA
- pat-10 (EF-hand domain-containing protein): enables, ISS PMID:10402470
- unc-54 (Myosin-4): enables, IDA PMID:3320053; IEA
- unc-22 (Twitchin;non-specific serine/threonine protein kinase): enables, IBA
